Organism: Homo sapiens
Source: RegNetwork

Targets (29):
RBBP7 HDAC1 SAP30 NQO1 AFP YWHAG EP300 SFN KAT2B MRGBP BRMS1L YWHAB RBBP4 BRMS1 BAX SIN3A DMAP1 RBP1 CYTOR CASP3 YWHAH YWHAE YWHAQ TP53 YWHAZ
PCNA CDKN1A FAT1 HDAC2

Regulator: ING1 (inhibitor of growth family member 1)
